PMC2921989__F1
Homo sapiens, Harmonizome dataset PFOCR Pathway Figure Associations 2024

Regulation of Energy Metabolism and the IGF-1/mTOR Pathways by the p53 Protein (Pathway Figure Optical Character Recognition, )

Study: PMC2921989
Link: https://pfocr.wikipathways.org/figures/PMC2921989__F1.html
Set type: pathway
Association: protein-pathway associations extracted from figures in published literature
Measurement: association by literature curation

Genes (11):
- BAX (BCL2 associated X, apoptosis regulator)
- CHMP4C (charged multivesicular body protein 4C)
- GLS2 (glutaminase 2)
- IGF1 (insulin like growth factor 1)
- IGFBP3 (insulin like growth factor binding protein 3)
- LIF (LIF interleukin 6 family cytokine)
- MDM2 (MDM2 proto-oncogene)
- MTOR (mechanistic target of rapamycin kinase)
- PTEN (phosphatase and tensin homolog)
- TIGAR (TP53 induced glycolysis regulatory phosphatase)
- TSC2 (TSC complex subunit 2)
